Organism: Mus musculus (genes given as human orthologs)
Source: Harmonizome dataset MPO Gene-Phenotype Associations
Set type: phenotype
Association: gene-phenotype associations from phenotyping studies of knockout mice
Measurement: association by various assays depending on phenotype

Genes (112):
ADGRA2 AP2B1 APAF1 BMP7 BNC2 BPNT2 CACNA1S CASK CCN2 CDKN1C CHD7 CHRD CHUK COL2A1 CREBBP CRK CTNNBIP1 DHCR7 DHRS3 DLG1 DLX2 DLX5 EDNRB EFNB1 EYA1
FGF10 FGF18 FGF9 FGFR1 FGFR2 FIGN FLNA FOXC2 FOXE1 FOXF2 FRAS1 FST FUZ GAB1 GAD1 GLI2 GRB2 GSK3B HAND2 HHAT HOXA2 HS2ST1 IFT172 IFT88 INHBA
INPP5E IRF6 ITGAV ITGB8 JAG2 JMJD6 KAT6A KCNJ2 KDF1 LHX8 LUZP1 MEOX2 MN1 MNT MSX1 NCOA6 OSR2 PAK1IP1 PAX9 PBX1 PDGFC PDGFRA PDS5A PDS5B PHC1
PITX1 PKDCC PRDM16 PRRX1 PTCH1 RAD23B RFNG ROR2 RSPO2 RUNX2 RYK RYR1 SATB2 SCHIP1 SFN SGPL1 SHOX2 SIM2 SKOR2 SLC32A1 SNAI2 SOX11 SOX5 SOX9 SUMO1
TBX1 TBX10 TBX2 TBX22 TBX3 TCOF1 TGFB2 TGFB3 TMEM107 TSHZ1 WDR19 ZEB1

Gene set: cleft secondary palate
Link: http://www.informatics.jax.org/searches/Phat.cgi?id=MP:0009890
